anaphase-promoting complex binding
Arabidopsis thaliana, Gene Ontology annotations

Binding to an anaphase-promoting complex. A ubiquitin ligase complex that degrades mitotic cyclins and anaphase inhibitory protein, thereby triggering sister chromatid separation and exit from mitosis.

Identifier: GO:0010997
Synonyms: APC binding
Parent terms: is a protein-containing complex binding
Aspect: molecular function
Evidence codes: IBA biological aspect of ancestor; IDA direct assay; IEA electronic annotation

Genes annotated directly (1):
- SAMBA (valine-tRNA ligase): enables, IDA PMID:22869741; IEA; IBA

Genes annotated directly: enables, IEA; IBA (9):
- CDC20.4 (Transducin family protein / WD-40 repeat family protein)
- FZR2 (FIZZY-related 2)
- CDC20.3 (cell division cycle 20.2, cofactor of APC complex-like protein)
- AT5G27945 (Transducin/WD40 repeat-like superfamily protein)
- FZR3 (FIZZY-related 3)
- CDC20.1 (Transducin family protein / WD-40 repeat family protein)
- CDC20.2 (Transducin family protein / WD-40 repeat family protein)
- CCS52A2 (cell cycle switch protein 52 A2)
- CDC20.5 (cell division cycle 20.2, cofactor of APC complex-like protein)
